BL436 (NCOA2)
Homo sapiens, Harmonizome dataset NURSA Protein Complexes

Set type: protein complex
Association: protein-protein complex associations by identification of protein in complex recovered using IP-MS
Measurement: protein complex by immuno-precipitation followed by mass spectrometry

Genes (434):
ACLY ACTA1 ACTB ACTBL2 ACTC1 ACTG1 ACTL6A ACTN4 AHCY AHNAK AKAP13 AKR1C3 AKR7A2 ALDH1A1 ALDOA ALYREF ANXA2 ANXA4 ANXA5 ANXA6 AP2B1 ARF1 ARF4 ARHGAP18 ARHGAP29
ARHGDIA ARHGEF2 ARID1A ARID1B ARID2 ARID3A ARL1 ATIC ATR ATXN2L AZGP1 BRAP BRD7 C4B CAPZB CC2D1A CCAR1 CCAR2 CCDC91 CCT3 CCT4 CCT6A CCT8 CDC5L CEP170B
CHD4 CIZ1 CLIC1 CLTC CLTCL1 CNOT1 CPNE1 CPSF6 CSE1L CSTB DCD DDB1 DDX17 DDX18 DDX21 DDX3Y DDX5 DDX50 DDX52 DHRS2 DHX15 DHX9 DIAPH1 DKC1 DNAJA1
DNAJB12 DNMBP DOCK5 DPF2 DSG1 DSP DUSP9 DYNLL2 EEF1A1 EEF1A2 EEF1D EEF1G EEF2 EFTUD2 EIF4A2 EIF4A3 ELAVL1 ENO1 EPRS1 ERP29 ESD EXOSC1 EXOSC10 EXOSC6 EXOSC7
EXOSC9 FABP1 FASN FBL FBLL1 FLNA FLNB FLNC FNBP1L G6PD GAPDH GAPVD1 GAR1 GFPT1 GIGYF2 GLO1 GMDS GPI GSTO1 GTF2I GTF3C2 GTF3C3 GTF3C5 H1-1 H1-3
H2AC8 H2BC10 H4C16 HCFC1 HDAC1 HDLBP HMGA1 HNRNPA0 HNRNPA1 HNRNPA2B1 HNRNPA3 HNRNPAB HNRNPC HNRNPH2 HNRNPK HNRNPL HNRNPM HNRNPR HNRNPU HNRNPUL2 HRNR HSP90AA1 HSP90AB1 HSP90B1 HSPA1B
HSPA1L HSPA2 HSPA4 HSPA5 HSPA6 HSPA8 HSPA9 HSPB1 HSPD1 IARS1 IDH1 IGF2BP3 ILF2 ILF3 IMP3 IMPDH2 IPO5 IQGAP1 IRF2BPL KDM1A KHDRBS1 KIAA1217 KIF23 KIF5B KIF5C
KLC1 KPNB1 LAP3 LDHA LIG3 LIMA1 LMNA LZTS3 MAD1L1 MAP3K4 MAPK1 MAPK8IP3 MATR3 MDC1 MDH1 MEF2D MKI67 MSH6 MTCL1 MTHFD1 MTREX MVP MYH11 MYH9 MYO1C
MYO1E MYPN NASP NAT10 NCOA2 NCOA3 NHP2 NME1 NMNAT1 NOLC1 NOP10 NOP2 NOP56 NOP58 NOP9 NPEPPS NPM1 NQO1 NSFL1C NUCLEOLIN NUDC NUDT21 NUMA1 NUP153 OLA1
P4HB PABPC1 PAICS PARP1 PBRM1 PCBP1 PCBP2 PCMT1 PCMTD1 PCNA PDCD11 PDIA3 PDIA4 PDIA6 PDXDC1 PEBP1 PFKP PFN1 PGAM1 PGD PGK1 PHGDH PKM PLIN3 POLDIP3
POLR1A PPIA PPIB PPP1CC PPP1R18 PPP2R1A PRDX1 PRDX2 PRDX4 PRDX6 PRKDC PRPF6 PRRC2A PRRC2C PSAT1 PSMA6 PSMB1 PSMB5 PSMB6 PSMD11 PSMD14 PSMD3 PSME1 PSME2 PTBP1
PUF60 RAB1B RABEP2 RALY RAN RARS1 RBM14 RBM15 RBM39 RBMXL1 RFC1 RFC2 RFC3 RFC4 RFC5 RIF1 RIOX1 RPL10 RPL10A RPL11 RPL12 RPL13 RPL13A RPL14 RPL15
RPL18 RPL18A RPL19 RPL21 RPL22 RPL23A RPL24 RPL26L1 RPL27 RPL3 RPL30 RPL31 RPL4 RPL6 RPL7 RPL7A RPL8 RPLP0 RPLP2 RPS11 RPS13 RPS14 RPS15A RPS16 RPS18
RPS19 RPS2 RPS23 RPS25 RPS26 RPS27A RPS3 RPS3A RPS4X RPS4Y1 RPS6 RPS6KA3 RPS7 RPS8 RPS9 RRBP1 RUVBL1 RUVBL2 S100A7 S100A9 SATB1 SCAF4 SCAF8 SEC16A SF3B2
SFPQ SGTA SMARCA1 SMARCA2 SMARCA4 SMARCA5 SMARCB1 SMARCC2 SMARCD1 SMARCD2 SMARCE1 SMC4 SNRNP200 SNRPA SNRPD1 SNRPD2 SNRPD3 SNRPE SNU13 SOD1 SORD SPACA7 SPAG9 SPTAN1 SPTBN1
SRP14 SRRM2 SSRP1 SUB1 SULT1A1 SUPT16H SYMPK SYNCRIP TANK TARDBP TARS1 TBC1D4 TBK1 TCOF1 TF TKFC TKT TLE3 TMPO TOP1 TOP1MT TOP2A TOP2B TPD52L2 TPI1
TPM4 TRIM21 TRIM28 TRIP12 TTN TUBA1B TUBA1C TUBA3E TUBB TUBB2A TUBB3 TUBB4B TUBB6 TXLNA TXN U2AF1 UBA1 UBE2N UCHL3 UGDH USO1 VCP VIL1 WDHD1 WDR5
WRNIP1 XRCC1 XRCC6 YEATS2 YLPM1 YWHAB YWHAE YWHAZ ZNF335
